Organism: Mus musculus
Source: Gene Ontology annotations
Aspect: cellular component
Evidence codes: IEA electronic annotation; ISO sequence orthology

Genes annotated directly (2):
- Mif4gd (MIF4G domain containing): part of, IEA; ISO
- Slbp (stem-loop binding protein): part of, IEA; ISO

GO term: histone mRNA stem-loop binding complex
A protein-containing complex composed of a stem-loop binding protein (in most species SLBP) and its interacting partner (SLIP1 or MIF4GD in most species) that binds to the histone mRNA (hmRNA) 3-prime-stem-loop structure. Facilitates hmRNA translation initiation and may also be involved in its processing and nuclear export.
Identifier: GO:0062073
Parent terms: is a protein-containing complex; part of cytoplasm
